polyol catabolic process
Escherichia coli K-12, Gene Ontology annotations

The chemical reactions and pathways resulting in the breakdown of a polyol, any alcohol containing three or more hydroxyl groups attached to saturated carbon atoms.

Identifier: GO:0046174
Synonyms: polyhydric alcohol catabolic process; polyol breakdown; polyol catabolism; polyol degradation
Parent terms: is a polyol metabolic process; is a alcohol catabolic process
Child terms with annotated genes: inositol catabolic process (1); alditol catabolic process (15); diol catabolic process (1)
Aspect: biological process
Evidence codes: IEA electronic annotation

Genes annotated directly (1):
- glpA (anaerobic glycerol-3-phosphate dehydrogenase subunit A): involved in, IEA

Further genes annotated to more specific terms (16):
dcuD, dhaK, dhaL, dhaM, fucO, gatD, gatY, gldA, glpB, glpC, glpD, glpK, hybA, mtlD, srlD, yhiJ
